GO term: N-acylethanolamine metabolic process
Species: Bos taurus
Database: Gene Ontology annotations
Description: The chemical reactions and pathways involving N-acylethanolamines. An N-acylethanolamine is an ethanolamine substituted at nitrogen by an acyl group.
Identifier: GO:0070291
Synonyms: N-acylethanolamine metabolism; NAE metabolic process; NAE metabolism
Parent terms: is a primary alcohol metabolic process
Aspect: biological process
Evidence codes: IBA biological aspect of ancestor; IEA electronic annotation; ISS sequence or structural similarity

Genes annotated directly (3):
- GDE1 (glycerophosphodiester phosphodiesterase 1): involved in, ISS; IBA
- GDPD3 (glycerophosphodiester phosphodiesterase domain containing 3): involved in, IEA
- NAPEPLD (N-acyl phosphatidylethanolamine phospholipase D): involved in, IBA
